sensory perception of taste
Canis lupus familiaris, Gene Ontology annotations

The series of events required for an organism to receive a gustatory stimulus, convert it to a molecular signal, and recognize and characterize the signal. Gustation involves the direct detection of chemical composition, usually through contact with chemoreceptor cells. This is a neurological process.

Identifier: GO:0050909
Synonyms: gustation; sense of taste; taste; taste perception
Parent terms: is a sensory perception of chemical stimulus
Child terms with annotated genes: detection of chemical stimulus involved in sensory perception of taste (30); sensory perception of bitter taste (28); sensory perception of sour taste (3); sensory perception of sweet taste (5); sensory perception of umami taste (4)
Aspect: biological process
Evidence codes: IEA electronic annotation

Genes annotated directly: involved in, IEA (23):
A0A8I3P0H2, CAFA-T2R12, CAFA-T2R2, CAFA-T2R43, CAFA-T2R67, CALHM1, CALHM3, CD36, GNG13, LOC100682759, TAS1R2, TAS1R3, TAS2R1, TAS2R10, TAS2R3, TAS2R38, TAS2R39, TAS2R4, TAS2R40, TAS2R41, TAS2R42, TAS2R5, TAS2R7

Further genes annotated to more specific terms (16):
- ASIC3 (acid sensing ion channel subunit 3)
- CA6 (carbonic anhydrase 6)
- FFAR4 (free fatty acid receptor 4)
- GNAT2 (G protein subunit alpha transducin 2)
- GNAT3 (G protein subunit alpha transducin 3)
- LOC119874625 (prolactin-inducible protein homolog)
- LPO (lactoperoxidase)
- PIGR (polymeric immunoglobulin receptor)
- PKD1L3 (polycystin 1 like 3, transient receptor potential channel interacting)
- PKD2L1 (polycystin 2 like 1, transient receptor potential cation channel)
- RGS21 (regulator of G protein signaling 21)
- RTP1 (receptor transporter protein 1)
- RTP3 (receptor transporter protein 3)
- RTP4 (receptor transporter protein 4)
- RTP5 (receptor transporter protein 5 (putative))
- TAS1R1 (taste 1 receptor member 1)
